Gene set: hsa-miR-4695-3p
Species: Homo sapiens
Database: Harmonizome dataset TargetScan Predicted Nonconserved microRNA Targets
Link: http://www.targetscan.org/cgi-bin/targetscan/vert_70/targetscan.cgi?mirg=hsa-miR-4695-3p
Set type: microRNA
Association: target gene-microRNA associations predicted using nonconserved miRNA seed sequences
Measurement: association by computational motif search

Genes (349):
RTL8B, C6, TUBA8, RIDA, LAMP2, LRRC66, ODAPH, MAP3K7CL, EDAR, SOX3, CFAP61, SLC38A1, LOC100505549, NLRP12, ZNF394, CDCA5, ZBED10P, KIF16B, BAZ1A, PAFAH2, SLC17A3, HOATZ, ZNF420, IFT88, PDLIM3,
SHLD2, THRSP, ZNF318, TRAK1, CYS1, GMFB, ACBD5, EPHX4, CREG2, MCOLN3, ATG10, NAA16, ERBB3, RECQL5, AP3B1, DCAKD, SRD5A3, C5AR1, PROP1, DLEC1, ROPN1B, TMEM156, CUL3, CTNNA2, SMPDL3A,
LSM14A, NLGN4Y, VIT, SNX29, GIN1, LHFPL3, EDA2R, CXCL1, EEF1E1, RNF4, MXD3, AKR1B15, ALPK1, NAP1L2, PIGK, ACSBG1, NKX2-3, NAGPA, PABIR3, LDLRAD2, PGP, CCDC126, RHEX, FRG2C, C9orf78,
ARID1B, GPR75, INSM2, CHRNA5, FRG2, PARP3, RHOQ, CCDC89, RGPD1, INIP, DPYS, PIP4P2, UBE2F, MCTP2, SP100, FAM107B, SPA17, MTMR11, ZNF776, ROBO1, DENR, TAX1BP1, LURAP1, HYPK, CYFIP1,
CHRNA7, RPS29, SNCAIP, TMPPE, RMND1, MIR646HG, SLC45A4, NKAIN3, MED29, IQSEC1, PRSS35, AFG1L, CIMIP5, PCARE, MPP3, TMPRSS11BNL, TMEM185B, GDF11, PARS2, AP5B1, ETF1, CLEC5A, SLC17A7, LMAN1, USP43,
CHST5, KLK2, LRATD1, TAF7, BLZF1, NIPSNAP2, JMJD7, PTGFR, SUGP2, PAFAH1B2, RIC8B, ZNF576, IFI44L, CAMK1D, SNX24, MTHFR, CXCL2, HLA-DOB, TMEM60, HARS2, ZNF587B, REL, TENT2, CRYGS, EXO5,
RIT1, HEATR3, KBTBD11, MTMR4, CYP51A1, RUFY3, KRABD2, UBE2J1, ASB5, ANKRD6, FKBP14, SLC30A10, ASF1A, ARRDC4, SANBR, RFLNB, HLTF, DENND11, CACNA1E, MGARP, MTDH, MEOX2, ANHX, SP140L, UBR2,
TMEM95, ZNF471, ZIC1, YARS2, COA8, ZNF713, EIF3I, CTSB, SLC10A7, COL14A1, ATP5PB, PIGA, RMDN3, TSR1, MSR1, CEP70, C5orf63, GGA1, UNC45B, ZNF551, LDHA, SLC34A2, OSTF1, NTRK2, MED12L,
DGKB, LMLN, DDOST, ADAMTS1, DYSF, TOMM22, TCEA1, MIB1, TAB1, SELL, LINC01205, HMCN1, ZNF10, PECR, TP53RK, SLC2A6, TSPYL1, GINS1, SEPTIN3, TMEM44, SLC26A4, CST9L, UGT8, ASCL1, KLHL25,
LINC02915, REST, LEPROT, GLG1, DNAJB7, MRI1, CXCR6, PPFIBP2, INTS7, MAB21L3, TENM3, TEAD2, NEGR1, LRIT2, XPNPEP3, IL17A, LYPD5, REG3G, RANBP17, SCAI, NSG2, PLCXD3, NAA40, PHKG2, HECW2,
OPA3, TNFSF10, SPRED1, COPA, MAN2A2, MTERF1, PRR13, CEMIP2, BTG1, SACK1A, KLHL2, ANGPTL7, TFE3, MYH15, BCCIP, SWAP70, PWWP3B, NCOA7, CREM, ZDHHC3, MLC1, ARNT, CD47, GOSR2, MTARC2,
PSD2, HLA-DQA1, PARP11, TSTD2, HLA-DQB1, RIMBP2, OGN, DNAAF5, ZNFX1, PRRG4, TMEM138, HSPA12A, XDH, GPM6B, RABL2B, ABLIM3, CPT2, CERS3, CFAP92, GALNT12, JMJD6, RABL2A, GIMAP6, ZNF320, WDR35,
ZNF761, TCP11L1, PDGFRB, ZNF217, CHD7, NLRP8, KLHL4, TMEM25, IYD, KLHL27, ZNF699, DCDC1, NEDD9, NIN, PLEKHA8, AP1S3, HHAT, METTL2A, GPBP1, ZNF276, ISG20L2, PPTC7, SNCA, PTDSS1, MGA,
CPXM2, ZNF317, SELENOT, ZNF282, MACF1, MTUS2, GPX3, ANGEL2, CRACDL, TMOD2, MUC21, KIAA1191, MINDY2, ORC4, KLHL8, FECH, OR7D2, EGLN3, LOC389831, DPH5, SSPN, NUFIP1, CTSS, PREPL
